atrioventricular canal endocardial lining
Mus musculus, Alliance of Genome Resources curated wild-type expression

Identifier: EMAPA:36724
Parent terms: is a endocardial lining; part of atrioventricular canal
Aspect: anatomical structure

Genes expressed here (25):
- Arid3b (AT-rich interaction domain 3B): (TS17, RNA in situ) PMID:25336743; (TS19, RNA in situ) PMID:25336743; 1 more
- Fzd2 (frizzled class receptor 2): (TS20, RNA in situ) PMID:19961844
- Has2 (hyaluronan synthase 2): (TS15, RNA in situ) PMID:25336743
- Hey2 (hairy/enhancer-of-split related with YRPW motif 2): (TS15, RNA in situ) PMID:17685488; (TS15, RNA in situ) PMID:32035085
- Hspg2 (perlecan (heparan sulfate proteoglycan 2)): (TS17, RNA in situ) PMID:9337134
- Jag1 (jagged 1): (TS20, RNA in situ) PMID:10556292
- Klf2 (Kruppel-like transcription factor 2 (lung)): (TS19, RNA in situ) PMID:36620995
- Lef1 (lymphoid enhancer binding factor 1): (TS20, RNA in situ) PMID:19961844
- Mkln1 (muskelin 1, intracellular mediator containing kelch motifs): (TS19, immunohistochemistry) PMID:21586270; (TS20, immunohistochemistry) PMID:21586270
- Nfatc1 (nuclear factor of activated T cells, cytoplasmic, calcineurin dependent 1): (TS15, immunohistochemistry) PMID:26916723; (TS17, immunohistochemistry) PMID:9515963; 1 more
- Notch1 (notch 1): (TS15, immunohistochemistry) PMID:17685488; (TS17, immunohistochemistry) PMID:17685488; 1 more
- Pecam1 (platelet/endothelial cell adhesion molecule 1): (TS17, immunohistochemistry) PMID:9515963; (TS17, immunohistochemistry) PMID:9515964
- Piezo1 (piezo-type mechanosensitive ion channel component 1): (TS19, knock-in reporter) PMID:24958852
- Runx1 (runt related transcription factor 1): (TS17, immunohistochemistry) PMID:27389484
- Smad1 (SMAD family member 1): (TS15, immunohistochemistry) PMID:25336743
- Smad5 (SMAD family member 5): (TS15, immunohistochemistry) PMID:25336743
- Smad9 (SMAD family member 9): (TS15, immunohistochemistry) PMID:25336743
- Snai1 (snail family zinc finger 1): (TS15, RNA in situ) PMID:25336743
- Tbx20 (T-box 20): (TS15, RNA in situ) PMID:25336743
- Tgfb2 (transforming growth factor, beta 2): (TS15, RNA in situ) PMID:25336743
- Tnc (tenascin C): (TS15, knock-in reporter) PMID:12823230
- Twist1 (twist basic helix-loop-helix transcription factor 1): (TS15, RNA in situ) PMID:25336743
- Wnt2 (WNT family member 2): (TS20, RNA in situ) PMID:19961844
- Wnt4 (WNT family member 4): (TS15, RNA in situ) PMID:37000005; (TS20, RNA in situ) PMID:19961844
- Wnt9b (WNT family member 9B): (TS20, RNA in situ) PMID:19961844
